PMC9013323-13577 2022 685 MOESM7 ESM.docx-21-ACVR2B ACVR2B
Homo sapiens, Enrichr library Rummagene kinases

Study: PMC9013323
Set type: gene sets mined from supplementary tables of open-access papers
Resource: https://rummagene.com/

Genes (57):
IL1RAP PRKCI RPP14 U2SURP FNDC3B ZBTB47 NKTR PPAT CNOT6L PLXNA1 WDR6 HES1 APBB2 ATP11B FXR1 NXPE3 PCNP ATP6V1A MFN1 USP46 RAD54L2 TCAIM LIMD1 TAPT1 SNRK
CXCL11 TMEM129 HOPX SLC35A5 ZBTB38 AP2M1 TSC22D2 ALCAM P2RY1 IL12A NDUFB5 DVL3 MITF GRSF1 MRFAP1 SEC31A KLHL18 MAPKAPK3 FRYL DAG1 HPS3 CTNNB1 RNF7 FYTTD1 AFAP1
ARIH2 MRFAP1L1 RAB7A SCARB2 LPP GNAI2 ADPRH
